RNA phosphodiester bond hydrolysis
Homo sapiens, miEAA, miRPathDB GO Biological process mature

microRNAs (4):
hsa-miR-31-3p, hsa-miR-29a-3p, hsa-miR-649, hsa-let-7b-5p
